Immune cell, Brain, Glioblastoma
Homo sapiens, CellMarker 2.0

Cell Ontology: CL:0000738
Papers: Single-cell landscapes of primary glioblastomas and matched explants and cell lines show variable retention of inter- and intratumor heterogeneity. Cancer cell 2022 (PMID 35303420)
Tissue: Brain
Condition: Glioblastoma

Marker genes (1):
- PTPRC (protein tyrosine phosphatase receptor type C): reported as CD45; experiment (PMID 35303420)
